Curated Gene Ontology annotations of one organism
Evidence codes: ISS sequence or structural similarity

mitochondrial inner membrane (cellular component, GO:0005743)
- MT-CYB (Cytochrome b): located in, ISS

Organism: Eryx jaculus
